si4 attached+si4 spheres vs siCNTR attached +siCNTR spheres DOWN genes
Homo sapiens, Enrichr library Enrichr Users Contributed Lists 2020

Set type: gene lists contributed by users
Resource: https://maayanlab.cloud/Enrichr

Genes (212):
ACTR3, ADAM9, ADO, ALDH8A1, ALG10, ALG10B, ALPK3, AMMECR1, AMZ2, ANGEL2, ANO1, AP1S3, APPL1, ARHGAP5, ATP11C, B3GNT5, B4GALT6, BICD2, BIRC3, BRWD1, BRWD3, CACUL1, CALD1, CAV2, CCDC50,
CCDC71L, CD164, CD47, CDK1, CHURC1, CLDN11, CLDND1, CNP, COL13A1, COL17A1, COL1A2, COL6A3, CORO2B, CPNE8, CPS1, CREB5, CRIM1, CSNK2A1, CSNK2A3, CTSC, CX3CL1, CXCL5, CXCL6, CYP2U1, DENND2D,
DENND6A, DLAT, DNAJB14, DRC8, DSC2, DTD2, EEA1, ELK3, ELMOD1, ERAP1, ERLIN2, F2R, FAABTP, FAM177A1, FAM199X, FAM217B, FAM3C, FAS, FBXL17, FBXO22, FNDC3A, FOXQ1, FSCN1, FYTTD1, GALNT7,
GBP1, GBP2, GBP3, GCLM, GLDC, GNG12, GPD2, GPNMB, GPR180, GPR87, GPX8, GSPT1, GULP1, HCCS, HERPUD2, HIGD1A, HIPK2, HIPK3, HSPH1, IKBIP, IL6ST, IMPACT, INIP, ITGA6, KCNK3,
KCNMA1, LANCL1, LIFR, LIMA1, LIPC, LMBRD2, LPXN, LRRC58, LRRC8B, LYSMD2, MALAT1, MAML2, MANEA, MAPK8, MARCKS, MBNL2, MCMBP, MCTP1, MDFIC, MED14, MOCS2, MTR, MYCBP, MYO6, NAMPT,
NDC1, NDFIP2, NFE2L2, NFE2L3, NHLRC3, NOG, NXT2, OCLN, OSMR, PAPOLA, PAWR, PAX8, PDLIM3, PGAP1, PHF20L1, PHTF2, PKP2, PLA2G12A, PLAU, PLAUR, PLP2, PPIG, PPIP5K2, PPP1R9A, PRKD3,
PRSS23, PTPN11, PTX3, RAB12, RAB8B, RASA2, RBM39, RCAN1, RECQL, REEP3, RGS4, RNF141, RPAP3, RPE, RPEL1, RRAS2, RTN3, SAMD8, SEC62, SGCB, SGMS2, SGPP1, SKA2, SLC25A43, SLC44A1,
SLC6A12, SMARCA2, SMIM13, SMURF2, SNX10, STC1, STYX, SUCO, SYNJ2BP, THSD4, TMA16, TMED5, TMEM106B, TMEM192, TMEM245, TMTC2, TMTC3, TNKS2, TOR1AIP2, TWF1, TWSG1, UBASH3B, UBE2W, UBXN4, USP12,
USP15, VAMP4, VEPH1, VMA21, WWTR1, ZBTB18, ZBTB38, ZBTB41, ZDHHC20, ZDHHC21, ZMAT3, ZNF22
